Organism: Rattus norvegicus
Source: Gene Ontology annotations
Aspect: molecular function
Evidence codes: IEA electronic annotation; ISO sequence orthology; ISS sequence or structural similarity

Genes annotated directly (4):
- Lpcat3 (lysophosphatidylcholine acyltransferase 3): enables, ISS; IEA; ISO
- Lpcat4 (lysophosphatidylcholine acyltransferase 4): enables, ISO
- Mboat1: enables, ISO
- Mboat2: enables, ISS; IEA; ISO

GO term: 1-acylglycerophosphoserine O-acyltransferase activity
Catalysis of the reaction:a 1-acyl-sn-glycero-3-phospho-L-serine + an acyl-CoA = a 1,2-diacyl-sn-glycero-3-phospho-L-serine + CoA.
Identifier: GO:0106263
Parent terms: is a acyltransferase activity, transferring groups other than amino-acyl groups
